Organism: Homo sapiens
Source: DIANA-TarBase v9

Targets supported by HITS-CLIP (10):
UGP2, KAT6B, ATF1, GGA2, PTPRZ1, DLG2, RYBP, FOXP2, BAZ2B, CECR2

microRNA: hsa-miR-508-3p
